MP_ABNORMAL_EPIDIDYMAL_FAT_PAD_MORPHOLOGY
Mus musculus, MSigDB 2026.2.Mm, Mammalian Phenotype Ontology

any structural anomaly of the encapsulated adipose tissue associated with the epididymis

Exact source: MP:0006319

Members (127):
Ptpn1, Hsd11b1, Kdm3a, Lgals12, Esr1, Npy1r, Ccdc92, Pttg1, Lncenc1, Itprid2, Osmr, Psip1, Wdr13, Agtrap, Rcan2, Maf1, Ncoa3, Apoe, Dusp1, Rapgef3, Tlr4, Vldlr, Gpr61, Prlh, Lgr4,
Gpd2, Acot13, Esrra, Acer1, Lepr, Cspg4, Mapk8, Tbc1d4, Prmt7, Prkab1, Npffr2, Nr1h4, Ccl2, Ptpn11, Ppp1r3g, Fhip2b, Selenov, Agtr2, Lpin1, Serpina12, Slc27a5, Plin2, Rps6kb1, Thra, Prdx5,
Prxl2a, Atp6ap2, Cebpb, Adrb2, Agpat1, Lipa, Npy6r, Hif1an, Plekhn1, Dmd, Cbl, Htr2c, Kmt2b, C1qtnf2, Trp53inp1, Sirt7, Gnas, Hdc, Ppa1, Pik3r1, Unc5c, Ap1s2, Adig, Dnm3os, Arv1,
Brd2, Lep, Bcat2, Fmo5, Nr2c2, Sgms2, Trib1, Kbtbd2, Sertad2, Plaat3, Klf3, Mlxipl, Plin1, Mtfmt, Mstn, Cebpd, Or4m1, Dok1, Angptl3, Crbn, Prdx3, Pla2g1b, Atp5if1, Brs3, Tlr5,
Agt, Bscl2, Ucp3, Mpzl3, Ace, Pik3c2g, Ghr, Bbs12, Cyp4x1, Fabp2, Pck1, Phf2, Ncor2, Slc5a10, G0s2, Sra1, Actb, Ank2, Npr3, Serpina3c, Serpine1, Vgf, Khk, Pparg, Apol6,
Tnks, Ffar3
